# solute:inorganic anion antiporter activity

Organism: Dictyostelium discoideum
Source: Gene Ontology annotations
Aspect: molecular function
Evidence codes: IEA electronic annotation

Enables the transfer of a solute or solutes from one side of a membrane to the other according to the reaction: inorganic anion(out) + solute(in) = inorganic anion (in) + solute(out).

Genes annotated directly (1):
- DDB_G0270422 (hypothetical protein): enables, IEA

Identifier: GO:0005452
Synonyms: inorganic anion exchanger activity
Parent terms: is a antiporter activity
